Set: col15a1
Species: Homo sapiens
Database: Harmonizome dataset GeneRIF Biological Term Annotations
Description: collagen, type XV, alpha 1. This gene encodes the alpha chain of type XV collagen, a member of the FACIT collagen family (fibril-associated collagens with interrupted helices). Type XV collagen has a wide tissue distribution but the strongest expression is localized to basement membrane zones so it may function to adhere basement membranes to underlying connective tissue stroma. The proteolytically produced C-terminal fragment of type XV collagen is restin, a potentially antiangiogenic protein that is closely related to endostatin. Mouse studies have shown that collagen XV deficiency is associated with muscle and microvessel deterioration. [provided by RefSeq, May 2013] (NCBI Entrez Gene Database, 1306)
Set type: biological term
Association: gene-biological term associations from literature-supported statements describing functions of genes
Measurement: association by literature curation

Genes (2):
COL15A1, COL18A1
